GO term: positive regulation of fructose 1,6-bisphosphate metabolic process
Species: Sus scrofa
Database: Gene Ontology annotations
Description: Any process that increases the rate, frequency or extent of fructose 1,6-bisphosphate metabolism. Fructose 1,6-bisphosphate metabolism is the chemical reactions and pathways involving fructose 1,6-bisphosphate, also known as FBP. The D enantiomer is a metabolic intermediate in glycolysis and gluconeogenesis.
Identifier: GO:0060552
Parent terms: is a positive regulation of phosphorus metabolic process
Regulates: positively regulates fructose 1,6-bisphosphate metabolic process
Aspect: biological process
Evidence codes: IEA electronic annotation

Genes annotated directly (1):
- IFNG (interferon gamma): involved in, IEA
